# protein localization to synapse

Organism: Danio rerio
Source: FishEnrichr library Phenotype GeneRIF
Set type: genes linked to the term through PubMed papers that mention both

Genes (9):
192346, panx1a, wnt4, clrn1, ctbp2l, ctbp1, wnt11, musk, entpd1
